Organism: Sus scrofa
Source: miEAA, GO Annotations indirect mature

microRNAs (1):
- ssc-miR-199a-5p

microRNA set: T cell costimulation (GO:0031295)
